Organism: Homo sapiens
Source: Enrichr library Rummagene signatures
Set type: gene sets mined from supplementary tables of open-access papers
Resource: https://rummagene.com/

Labelled down (261):
KLHL26, MEIS1, KLK10, GPR20, RARRES2, CLSTN3, HSPB1, ASCL3, VSIR, TSPAN2, TTLL1, RMI2, GSN, NUMBL, RUNX3, APOL1, PCDHB14, ABCC3, CLIC3, JUP, TNNC1, MSLN, TUBB4A, AR, WDR86,
SULT1A2, COL5A1, SHOC1, TGFB2, LGR4, LDLRAD4, ALDH3B1, OLFML3, SALL4, COL26A1, FOXS1, HSPB2, CXXC4, HOXD10, MAP7D2, SLC4A2, UBE2L6, RIPOR2, REEP6, VWF, TRIM2, CYTL1, LIF, MAP2K6, ZCCHC24,
ZSWIM4, JPH4, CAV1, SLC2A3, PALLD, FLVCR2, SBSN, DDAH2, P2RX6, ABCB8, SLC2A14, RCAN2, MRO, LMBR1, GUCY1A2, KCTD11, CREB3L1, ANXA8L1, MTUS1, BCAT1, SDC2, ANXA8, SLC33A2, BMP4, CA12,
TMEM130, RASSF4, FSTL3, NDRG4, LAMA4, GLMP, MMP7, NRN1, CMKLR2, DCBLD1, THBS3, SERPINF1, MN1, ZNF608, TNNT2, MYL9, PDLIM1, DEF6, SEMA3B, ACHE, NIPSNAP1, COL1A1, COL6A1, EDIL3, ABAT,
CDA, PDIA4, PCDHB12, CD4, ZNF469, FBXO2, APOL2, PAQR4, ASS1, CGN, SNTB1, PODNL1, NUDT18, NYNRIN, RAB3D, TSPAN10, PROM2, CXCL14, EGLN3, PSAPL1, AHNAK2, PRLR, SULT1A1, NLN, ADGRG1,
EPHA3, RPS6KA2, SH3BP5, COLGALT2, SLC25A43, PCOLCE, PGGHG, WNT5B, SYT12, ZNF786, LBH, LFNG, GPC2, NTM, ELAPOR1, SDC3, DACT1, SLC29A4, FZD2, POLD4, PPP2R2B, WNT6, SMARCD3, BEX3, OLFML2A,
KCNA7, CDH15, TMEM255A, PCDHB10, WNT7B, CLU, HMCN2, PCYT1B, OSBPL10, IGLON5, CX3CL1, TMEM132A, PTH2, PCDHB9, HOXD11, CHPF2, ALDOC, MISP, TUBA1A, LMO1, CNGB1, NEBL, PCDHB5, TUBA4A, SLC7A10,
EPHX2, CA11, ARSI, PDGFRA, L1CAM, AQP1, FANK1, FAM13C, NES, SHC2, PTGIS, SLC13A3, SOCS1, NFATC4, MMP19, CCN4, TUBB3, KRT4, STRA6, TNIK, ALOX5, REPIN1, PCDHB8, SERPING1, C1RL,
NTN3, GALNT15, NXN, TEX19, IGFBP5, SULT1A4, SERPINE1, EDN2, LRRC15, EPOR, TUBA3D, LINC02210-CRHR1, TUFT1, KRT5, MICU3, TPST2, ADSS1, SLC2A4, SARDH, HSPG2, PCDHB11, AJUBA, NUB1, ATP2B3, FKBP7,
PCK2, SALL2, ATP1A2, ARHGEF40, SMARCA1, ALDH1L2, NRXN3, DDIT4, CAV2, TSHZ2, PLS3, PCDHB13, KREMEN2, TRIM46, JAKMIP2, CRHR1, PNPLA3, TNS3, RENBP, ERBB3, CALHM3, TUBA3C, GASK1B, LPAR5, COL18A1,
MEDAG, GRIN2A, DEPTOR, PLXDC2, RHOB, SULT1A3, VASN, CLDN4, TCN2, KIAA1755, ANK3

Gene list: PMC6594773-aaw4640 Table S1.xlsx-KK Down list-Gene ID
Study: PMC6594773
